RNA Metabolic Process (GO:0016070)
Homo sapiens, Enrichr library GO Biological Process 2026

Set type: genes annotated to a Gene Ontology biological process
Resource: http://www.geneontology.org/

Genes (79):
ALYREF, ATXN2, ATXN2L, BCDIN3D, CDK5RAP1, DDX17, DDX24, DDX54, DICER1, DIS3, DIS3L, DTD1, DTD2, EIF4A3, EXOSC1, EXOSC10, EXOSC2, EXOSC3, EXOSC4, EXOSC5, EXOSC6, EXOSC7, EXOSC8, EXOSC9, FASTKD1,
FASTKD4, FTO, HEATR1, HNRNPD, ISG20, KHSRP, MAGOH, MAPT, MEPCE, METTL2A, METTL2B, METTL8, MTREX, MYC, MYG1, NCBP1, NCBP2, NIFK, NUDT17, NUDT3, PABPC3, PABPC4, PABPN1, PARN, PCBP2,
PCBP3, PNPT1, PPP1R8, RBFOX2, RBM26, RBM27, RBM7, RBM8A, RNASE2, RNASE3, RNASE6, RNASEH1, RNASEH2A, RNASEH2B, RNASEH2C, RNASET2, SIDT2, STK31, SUPV3L1, TENT4A, TENT4B, TUT4, TUT7, WDR74, XPO5,
XRN2, ZC3H3, ZCCHC8, ZFC3H1
